auditory receptor cell fate commitment
Sus scrofa, Gene Ontology annotations

The process in which the cellular identity of auditory hair cells is acquired and determined.

Identifier: GO:0009912
Synonyms: auditory hair cell fate commitment
Parent terms: is a inner ear receptor cell fate commitment; part of inner ear auditory receptor cell differentiation
Aspect: biological process
Evidence codes: IEA electronic annotation

Genes annotated directly (1):
- JAG2 (jagged canonical Notch ligand 2): involved in, IEA
